PHT-427
Homo sapiens, Probes & Drugs

Targets (6):
- PDPK1 (3-phosphoinositide dependent protein kinase 1): inhibitor; biochemical pActivity 5.28; cellular pActivity 5.0
- ABCB11 (ATP binding cassette subfamily B member 11): biochemical pActivity 4.68
- AKT1 (AKT serine/threonine kinase 1): biochemical pActivity 4.87; cellular pActivity 5.1
- GAB1 (GRB2 associated binding protein 1): biochemical pActivity 5.88
- AKT3 (AKT serine/threonine kinase 3): cellular pActivity 5.0
- AKT2 (AKT serine/threonine kinase 2): inhibitor; biochemical pActivity 5.57
